# lncSHRG

Organism: Homo sapiens
Source: LncTarD

Positively regulated targets (1):
- HES6 (hes family bHLH transcription factor 6): Hepatocellular carcinoma, transcriptional regulation, cancer progression(+); PMID 29050307
